# PD125099

Organism: Homo sapiens
Source: Probes & Drugs

Targets (4):
- APEX1 (apurinic/apyrimidinic endodeoxyribonuclease 1): biochemical pActivity 4.95
- KMT2A (lysine methyltransferase 2A): biochemical pActivity 4.05
- POLB (DNA polymerase beta): biochemical pActivity 4.4
- RORC (RAR related orphan receptor C): biochemical pActivity 4.65
